GO term: protein localization to endoplasmic reticulum tubular network
Species: Mus musculus
Database: Gene Ontology annotations
Description: A process in which a protein is transported to, or maintained in, a location within an endoplasmic reticulum tubular network.
Identifier: GO:1903420
Synonyms: protein localisation in endoplasmic reticulum tubular network; protein localisation to endoplasmic reticulum tubular network; protein localization in endoplasmic reticulum tubular network
Parent terms: is a protein localization to endoplasmic reticulum
Aspect: biological process
Evidence codes: ISO sequence orthology

Genes annotated directly (1):
- Gbf1 (golgi-specific brefeldin A-resistance factor 1): involved in, ISO
